# CD4T cell activation

Organism: Homo sapiens
Source: Enrichr library Enrichr Users Contributed Lists 2020
Set type: gene lists contributed by users
Resource: https://maayanlab.cloud/Enrichr

Genes (328):
NDC1, SHCBP1, DTL, NKG7, MT2A, CXCR4, CDT1, PRKDC, DDX4, RAD51AP1, HMMR, NEK2, TOP2A, MKI67, PLAC1, TSC22D3, MAPKAPK3, BCL2, SFXN4, SLC16A3, HPRT1, ERO1A, TSPAN2, SLC16A6, OXNAD1,
IFNGR1, MPC1, PRC1, AIG1, PRDM1, NET1, SLC43A3, NCAPG2, RHOU, MAP3K5, RFC4, HNRNPH2, TK1, IDH2, KIAA0319L, ADM, OIP5, IL2RA, FOSL2, PALLD, CDKN2C, CISH, DPYSL2, PRIM1, NUSAP1,
EGLN1, CENPQ, BIRC5, ZNF395, VPS37B, GBE1, ZHX2, NFX1, APOBEC3G, MAD2L1, LAMB3, ANXA2P2, RAB31, SYNJ2, HEMK1, CENPF, RRM1, JUN, SAP30, GATM, P4HA1, KIF15, SHMT2, BRCA1, CBLL2,
CYP24A1, MT1X, ITM2C, SH3YL1, ASPM, SYNE2, RCAN3, PTEN, SNAP47, UBE2C, OLAH, SLC25A24, APOBEC3F, GNA13, ZNF496, ANLN, LIMS1, CHML, EFL1, IER5, ATAD2, PLP2, ITGAM, RBBP8, HLA-DQB2,
ADTRP, PFN2, SORL1, FIGNL1, S100A10, ATG5, PLXNB2, EPS8, WDR54, NAPSA, DEPDC1, RTTN, RFC5, IMPA2, FOXM1, USP1, HSD17B2, PBK, DENND6B, MPHOSPH6, MAN1A1, TTK, XBP1, MELK, GPR157,
CDC25B, NRIP1, ISG20, TMPO, APOBEC3H, ANXA2, GADD45A, OXCT2, CCND2, COL6A3, LPGAT1, HLA-DQB1, CAMK2D, APOBEC3D, SOD2, LAP3, RRM2, CBLL1, SMYD2, NEIL3, IL1R2, PPP1CB, PPP4R1, CENPA, CBFB,
PIK3AP1, ANXA5, PYCARD, ARHGAP5, MIS18A, RPL5, KIF11, EGFL6, BEND5, CD55, GTSE1, CKS1B, PLEKHA2, UPP1, AK4P3, AURKA, ARL4C, GPSM2, CTLA4, FKBP11, ANKRD27, KIF2C, UBQLN2, MAF, GPR160,
ARSG, TYMS, NUP107, SMC2, FLI1, CKLF, MYRF, AP3S1, CAST, SPP1, CD79A, PTGER2, ARG2, KIF14, E2F8, ZFP36, RYBP, MAPK13, MANEA, CA2, SPAG5, LPAR6, MCM4, ANP32E, MMD,
ATP1B1, PTP4A1, NDC80, STX5, CDKN3, ACSL1, PPP2R1B, PHTF1, RCN2, MTMR12, DEPDC1B, MTFR2, CCNE2, CPNE2, GMNN, SMC3, PRF1, CDCA7L, RPP25, HDAC4, MXI1, SFT2D1, IL18R1, EPAS1, SERPINE2,
BCL2L11, SLC2A14, PCGF5, HK2, DLGAP5, SLC20A1, FANCI, GLUL, SERPINB1, CENPN, PLK4, KCTD12, NSD2, ADAM9, SLC26A4, HMGB1, ELOVL6, LAPTM4B, SLC2A3, CAPN2, NUF2, SAC3D1, KLHL3, PM20D2, JMY,
PERP, VEGFA, BUB1, CCNA2, STK35, SMC4, ZNF367, GPR35, HPGD, PDP1, POU2AF1, UBALD2, SNN, BNIP3, G0S2, PGM1, KNL1, RACGAP1, BAG3, SLC44A1, KLF9, DNAJC9, FBXO5, MB21D2, SOCS2,
RIOX2, ARL6IP6, CEP55, TREM1, ADGRE2, IL10RA, CD38, FKBP5, LGMN, KAT2B, IRF8, CCNB1, INSIG2, ELL2, CEBPB, SMC1A, BNIP3L, ANKRD37, PPP3CA, CDCA5, PRNP, CD226, MAD1L1, KLF10, BUB1B,
NRN1, MND1, MASTL, ADGRE5, CENPM, ZWINT, IGFBP2, CXCR6, APOBEC3B, IL10, GGH, CCNB2, PDK1, CD59, AK4, CDK1, RNF157, CRTAP, CTSB, UBL3, CHEK1, DONSON, CEBPG, UHRF1, APBB1,
REV3L, SEC14L1, KDM1B
